Vibrio furnissii: curated Gene Ontology annotations
Source: UniProt-GOA
Evidence codes: EXP inferred from experiment; ISS sequence or structural similarity

N-acetylglucosamine-6-phosphate deacetylase activity (molecular function, GO:0008448)
- manD (N-acetylglucosamine-6-phosphate deacetylase): enables, ISS

beta-N-acetylhexosaminidase activity (molecular function, GO:0004563)
- exoI (Beta-hexosaminidase): enables, EXP PMID:8969205

iron ion binding (molecular function, GO:0005506)
- manD: enables, ISS

protein homodimerization activity (molecular function, GO:0042803)
- manD: enables, ISS

periplasmic space (cellular component, GO:0042597)
- exoI: located in, EXP PMID:8969205

N-acetylglucosamine catabolic process (biological process, GO:0006046)
- manD: involved in, ISS
